# positive regulation of ruffle assembly

Organism: Homo sapiens
Source: Harmonizome dataset GO Biological Process Annotations 2025
Set type: biological process
Association: gene-biological process associations from curated gene annotations
Measurement: association by literature curation

Any process that activates or increases the frequency, rate or extent of ruffle assembly. (Gene Ontology, GO_1900029)

Genes (13):
- TSLIG3A (tRNA splicing ligase complex subunit 3A)
- NDEL1 (nudE neurodevelopment protein 1 like 1)
- EPS8L1 (EPS8 signaling adaptor L1)
- HRAS (HRas proto-oncogene, GTPase)
- P2RY12 (purinergic receptor P2Y12)
- NLGN1 (neuroligin 1)
- PFN1 (profilin 1)
- DEF8 (differentially expressed in FDCP 8 homolog)
- CARMIL2 (capping protein regulator and myosin 1 linker 2)
- EPS8L3 (EPS8 signaling adaptor L3)
- EPS8L2 (EPS8 signaling adaptor L2)
- PLEKHM1 (pleckstrin homology and RUN domain containing M1)
- EPS8 (EGFR pathway substrate 8, signaling adaptor)

Link: http://amigo.geneontology.org/amigo/term/GO:1900029
